Organism: Rattus norvegicus
Source: Gene Ontology annotations
Aspect: cellular component
Evidence codes: IBA biological aspect of ancestor; IEA electronic annotation; ISO sequence orthology; ISS sequence or structural similarity; TAS traceable author statement

Genes annotated directly (6):
- Abcb10 (ATP binding cassette subfamily B member 10): part of, ISO
- Abcb7 (ATP binding cassette subfamily B member 7): part of, ISO
- Abcb9 (ATP binding cassette subfamily B member 9): part of, TAS PMID:14709908
- Abcg5 (ATP binding cassette subfamily G member 5): part of, ISS; IBA; IEA; ISO
- Abcg8 (ATP binding cassette subfamily G member 8): part of, ISS; IEA; ISO
- Fech (ferrochelatase): part of, IEA; ISO

GO term: ATP-binding cassette (ABC) transporter complex
A complex for the transport of metabolites into and out of the cell, typically comprised of four domains; two membrane-associated domains and two ATP-binding domains at the intracellular face of the membrane, that form a central pore through the plasma membrane. Each of the four core domains may be encoded as a separate polypeptide or the domains can be fused in any one of a number of ways into multidomain polypeptides. In Bacteria and Archaebacteria, ABC transporters also include substrate binding proteins to bind substrate external to the cytoplasm and deliver it to the transporter.
Identifier: GO:0043190
Parent terms: is a ATPase dependent transmembrane transport complex; is a plasma membrane protein complex
